ubiquitin activating enzyme activity
Caenorhabditis elegans, Gene Ontology annotations

Catalysis of the reaction: E1 + ubiquitin + ATP--> E1-ubiquitin + AMP + PPi, where the E1-ubiquitin linkage is a thioester bond between the C-terminal glycine of Ub and a sulfhydryl side group of an E1 cysteine residue. This is the first step in a cascade of reactions in which ubiquitin is ultimately added to a protein substrate.

Identifier: GO:0004839
Parent terms: is a ubiquitin-like modifier activating enzyme activity
Aspect: molecular function
Evidence codes: IBA biological aspect of ancestor; IEA electronic annotation

Genes annotated directly (1):
- uba-1 (E1 ubiquitin-activating enzyme): enables, IEA; IBA
